Organism: Homo sapiens
Source: Harmonizome dataset HMDB Metabolites of Enzymes
Set type: metabolite
Association: protein-metabolite associations by manual literature curation
Measurement: association by literature curation

Genes (34):
- APOA1 (apolipoprotein A1)
- APOA4 (apolipoprotein A4)
- APOA5 (apolipoprotein A5)
- APOB (apolipoprotein B)
- APOC3 (apolipoprotein C3)
- APOE (apolipoprotein E)
- CD36 (CD36 molecule (CD36 blood group))
- CEL (carboxyl ester lipase)
- CES1 (carboxylesterase 1)
- CETP (cholesteryl ester transfer protein)
- CPT1A (carnitine palmitoyltransferase 1A)
- CPT1B (carnitine palmitoyltransferase 1B)
- CPT2 (carnitine palmitoyltransferase 2)
- DGAT1 (diacylglycerol O-acyltransferase 1)
- DGAT2 (diacylglycerol O-acyltransferase 2)
- LIPA (lipase A, lysosomal acid type)
- LIPC (lipase C, hepatic type)
- LIPE (lipase E, hormone sensitive type)
- LIPF (lipase F, gastric type)
- LIPG (lipase G, endothelial type)
- LPL (lipoprotein lipase)
- MGLL (monoglyceride lipase)
- MOGAT1 (monoacylglycerol O-acyltransferase 1)
- MOGAT2 (monoacylglycerol O-acyltransferase 2)
- MOGAT3 (monoacylglycerol O-acyltransferase 3)
- MTTP (microsomal triglyceride transfer protein)
- P4HB (prolyl 4-hydroxylase subunit beta)
- PLB1 (phospholipase B1)
- PNLIP (pancreatic lipase)
- PNLIPRP1 (pancreatic lipase related protein 1)
- PNLIPRP2 (pancreatic lipase related protein 2 (gene/pseudogene))
- PNPLA3 (patatin like domain 3, 1-acylglycerol-3-phosphate O-acyltransferase)
- PNPLA4 (patatin like domain 4, phospholipase and triacylglycerol lipase)
- SLC27A1 (solute carrier family 27 member 1)

Gene list: TG(16:0/18:3(9Z,12Z,15Z)/o-18:0)
Link: http://www.hmdb.ca/metabolites/HMDB44500
